Organism: Homo sapiens
Source: miEAA, GO Annotations indirect mature

microRNAs (2):
hsa-miR-125b-5p, hsa-miR-19a-3p

microRNA set: regulation of inflammatory response to wounding (GO:0106014)
